NMU (Homo sapiens): relations recorded in curated interaction databases

NMU interacts with ADIPOQ (BioGRID) [PMID 33961781]; ALPG (BioGRID) [PMID 33961781]; APP (BioGRID) [PMID 33961781]; ATN1 (IntAct) [PMID 32814053]; B3GALNT1 (IntAct/BioGRID) [PMID 26186194, 28514442, 33961781]; B3GALT5 (BioGRID) [PMID 33961781]; B3GAT3 (BioGRID) [PMID 33961781]; BMP4 (BioGRID) [PMID 33961781]; BRICD5 (BioGRID) [PMID 33961781]; CALR3 (BioGRID) [PMID 33961781]; CCN6 (BioGRID) [PMID 33961781]; CEACAM8 (BioGRID) [PMID 33961781]; CHRNA4 (BioGRID) [PMID 33961781]; CHRNE (BioGRID) [PMID 33961781]; CHSY3 (BioGRID) [PMID 33961781]; CORT (BioGRID) [PMID 33961781]; CRLF1 (BioGRID) [PMID 33961781]; CRLF2 (BioGRID) [PMID 33961781]; CST8 (BioGRID) [PMID 33961781]; CSTL1 (BioGRID) [PMID 33961781]; CYSRT1 (IntAct/BioGRID) [PMID 32296183]; DCDC2 (IntAct/BioGRID) [PMID 32296183]; DHH (BioGRID) [PMID 33961781]; ENTPD7 (IntAct/BioGRID) [PMID 28514442]; F7 (IntAct/BioGRID) [PMID 28514442].
NMU interacts with FAM3A (BioGRID) [PMID 33961781]; FOXRED2 (BioGRID) [PMID 33961781]; FUT1 (BioGRID) [PMID 33961781]; GAL (BioGRID) [PMID 33961781]; GINM1 (IntAct/BioGRID) [PMID 26186194, 28514442, 33961781]; GPX7 (BioGRID) [PMID 33961781]; H1-5 (IntAct/BioGRID) [PMID 30021884]; HFE (BioGRID) [PMID 33961781]; HLA-C (BioGRID) [PMID 33961781]; HLA-DPA1 (IntAct/BioGRID) [PMID 26186194, 28514442, 33961781]; HLA-DRB1 (BioGRID) [PMID 33961781]; IFNA10 (BioGRID) [PMID 33961781]; IFNA5 (BioGRID) [PMID 33961781]; IFNE (BioGRID) [PMID 33961781]; IL20RB (IntAct/BioGRID) [PMID 26186194, 28514442, 33961781]; KLK6 (IntAct) [PMID 32814053]; KRT34 (IntAct/BioGRID) [PMID 32296183]; KRTAP1-1 (IntAct/BioGRID) [PMID 32296183]; KRTAP1-3 (IntAct/BioGRID) [PMID 32296183]; KRTAP1-5 (IntAct/BioGRID) [PMID 32296183]; KRTAP10-6 (IntAct/BioGRID) [PMID 32296183]; KRTAP12-3 (IntAct/BioGRID) [PMID 32296183]; KRTAP17-1 (IntAct/BioGRID) [PMID 32296183]; KRTAP5-9 (IntAct/BioGRID) [PMID 25416956, 32296183]; LEP (BioGRID) [PMID 33961781].
NMU interacts with LIPG (BioGRID) [PMID 33961781]; MAN1A1 (BioGRID) [PMID 33961781]; MANSC1 (IntAct/BioGRID) [PMID 28514442, 33961781]; MGAT4C (IntAct/BioGRID) [PMID 28514442, 33961781]; MMP10 (BioGRID) [PMID 33961781]; MMP3 (BioGRID) [PMID 33961781]; NBPF19 (BioGRID) [PMID 32296183]; NCR3 (BioGRID) [PMID 33961781]; NMUR1 (BIND/BioGRID/HPRD) [PMID 10811630, 10894543, 10899166, 15635449]; NMUR2 (BIND/BioGRID/HPRD) [PMID 10887190, 10894543, 10899166, 15635449]; NOTCH2NLA (IntAct/BioGRID) [PMID 25416956, 32296183]; NOTCH2NLC (IntAct) [PMID 32296183]; NXPH1 (BioGRID) [PMID 33961781]; P3H1 (BioGRID) [PMID 33961781]; PCDH20 (IntAct/BioGRID) [PMID 28514442, 33961781]; PCDHA4 (IntAct/BioGRID) [PMID 28514442, 33961781]; PCDHB6 (BioGRID) [PMID 33961781]; PI15 (BioGRID) [PMID 33961781]; PRG2 (BioGRID) [PMID 33961781]; PRG3 (BioGRID) [PMID 33961781]; PTGS1 (IntAct) [PMID 32814053]; RBP4 (BioGRID) [PMID 33961781]; RLN1 (BioGRID) [PMID 33961781]; SFTPC (BioGRID) [PMID 33961781]; SGCA (BioGRID) [PMID 33961781].
NMU interacts with SNTA1 (BioGRID) [PMID 15123239]; SNX29 (BioGRID) [PMID 33961781]; ST8SIA2 (BioGRID) [PMID 33961781]; ST8SIA3 (BioGRID) [PMID 33961781]; ST8SIA5 (BioGRID) [PMID 33961781]; TAS1R2 (BioGRID) [PMID 33961781]; TMEM106A (BioGRID) [PMID 33961781]; TMEM59 (BioGRID) [PMID 33961781]; TNFSF8 (BioGRID) [PMID 33961781]; TNS2 (IntAct/BioGRID) [PMID 25814554]; UGT1A5 (BioGRID) [PMID 33961781]; UST (BioGRID) [PMID 33961781]; VIP (BioGRID) [PMID 33961781].